Organism: Homo sapiens
Source: Harmonizome dataset COMPARTMENTS Text-mining Protein Localization Evidence Scores
Set type: cellular component
Association: protein-cellular component associations from automated text-mining of biomedical literature
Measurement: association by text-mining

Genes (12):
NPAT, GYPE, CLPP, BRD3, MT2A, S100A10, GP6, ACKR1, EEF1A1, LAP3, HSPD1, PROCR

Set: viral capsid, major subunit
The part of the viral capsid that comprises the most common capsomere type. For example, in a T=3 icosahedral capsid, which is composed of 12 pentameric and 20 hexameric capsomeres, the hexameric capsomeres are major subunits. (Gene Ontology, GO_0098017)
